Organism: Rattus norvegicus
Source: miEAA, GO Annotations indirect mature

microRNAs (1):
rno-miR-129-5p

microRNA set: negative regulation of myeloid cell differentiation (GO:0045638)
